Transcription factor: ZNF713 (zinc finger protein 713)
Species: Homo sapiens
Database: TransmiR v3, ChIP-seq

Level 1: binding at a predicted promoter (2):
hsa-mir-7-3, hsa-mir-12136
